microRNA set: IFIT2
Species: Homo sapiens
Database: miEAA, miRTarBase mature

microRNAs (5):
- hsa-miR-645
- hsa-miR-124-3p
- hsa-miR-193b-5p
- hsa-miR-650
- hsa-miR-1-3p
